# CECR2

Organism: Homo sapiens
Source: miEAA, NPInter mature

microRNAs (28):
- hsa-miR-1200
- hsa-miR-122-3p
- hsa-miR-1291
- hsa-miR-1296-5p
- hsa-miR-151a-3p
- hsa-miR-1538
- hsa-miR-183-3p
- hsa-miR-2117
- hsa-miR-24-2-5p
- hsa-miR-26a-1-3p
- hsa-miR-26a-2-3p
- hsa-miR-2909
- hsa-miR-3131
- hsa-miR-3138
- hsa-miR-3142
- hsa-miR-3179
- hsa-miR-3182
- hsa-miR-325
- hsa-miR-363-3p
- hsa-miR-4267
- hsa-miR-4281
- hsa-miR-450b-3p
- hsa-miR-592
- hsa-miR-608
- hsa-miR-611
- hsa-miR-670-3p
- hsa-miR-766-3p
- hsa-miR-769-3p
